Relations of Homo sapiens GPR55 in curated interaction databases, through Pathway Commons

GPR55 interacts with ABHD17B (BioGRID) [PMID 33961781]; ACSL1 (BioGRID) [PMID 33961781]; ALDH5A1 (BioGRID) [PMID 33961781]; AMFR (BioGRID) [PMID 33961781]; ARRB2 (IntAct/BioGRID) [PMID 26186194, 28514442, 33961781]; ATP13A3 (BioGRID) [PMID 33961781]; ATP1A3 (BioGRID) [PMID 33961781]; ATR (BioGRID) [PMID 33961781]; AUP1 (BioGRID) [PMID 33961781]; BRAT1 (BioGRID) [PMID 33961781]; CDC42EP1 (BioGRID) [PMID 33961781]; COQ8B (BioGRID) [PMID 33961781]; CYP24A1 (BioGRID) [PMID 33961781]; EARS2 (BioGRID) [PMID 33961781]; ECPAS (BioGRID) [PMID 33961781]; FANCA (BioGRID) [PMID 33961781]; FANCD2 (BioGRID) [PMID 33961781]; FASTKD1 (BioGRID) [PMID 33961781]; FASTKD5 (BioGRID) [PMID 33961781]; GBF1 (BioGRID) [PMID 33961781]; HOXD13 (BioGRID) [PMID 26186194, 33961781]; INTS1 (BioGRID) [PMID 33961781]; IPO13 (BioGRID) [PMID 33961781]; LGALS3 (IntAct/BioGRID) [PMID 26186194, 28514442, 33961781]; LPGAT1 (BioGRID) [PMID 33961781].
GPR55 interacts with MCM3AP (BioGRID) [PMID 33961781]; MISP (BioGRID) [PMID 33961781]; MTOR (BioGRID) [PMID 33961781]; MYO19 (BioGRID) [PMID 33961781]; NCLN (BioGRID) [PMID 33961781]; NDUFA9 (BioGRID) [PMID 33961781]; OXA1L (BioGRID) [PMID 33961781]; PGAP4 (BioGRID) [PMID 33961781]; PI4KA (BioGRID) [PMID 33961781]; PIEZO1 (BioGRID) [PMID 33961781]; PIK3R4 (BioGRID) [PMID 33961781]; PPP6R1 (BioGRID) [PMID 33961781]; PRAME (BioGRID) [PMID 33961781]; PTDSS2 (BioGRID) [PMID 33961781]; RAB18 (BioGRID) [PMID 33961781]; RAB29 (BioGRID) [PMID 33961781]; RARS2 (BioGRID) [PMID 33961781]; RUNX1 (BioGRID) [PMID 33961781]; RUSF1 (BioGRID) [PMID 33961781]; SCAMP3 (BioGRID) [PMID 33961781]; SLC25A25 (BioGRID) [PMID 33961781]; SLC25A40 (BioGRID) [PMID 33961781]; SLC39A10 (BioGRID) [PMID 33961781]; SLC7A1 (BioGRID) [PMID 33961781]; SPG7 (BioGRID) [PMID 26186194, 33961781].
GPR55 interacts with STK11IP (BioGRID) [PMID 33961781]; SYNJ2BP (BioGRID) [PMID 33961781]; TARS2 (BioGRID) [PMID 33961781]; TELO2 (BioGRID) [PMID 33961781]; TFB2M (BioGRID) [PMID 33961781]; TM9SF1 (BioGRID) [PMID 33961781]; TM9SF4 (BioGRID) [PMID 33961781]; TMEM201 (BioGRID) [PMID 33961781]; TMEM209 (BioGRID) [PMID 33961781]; TTI1 (BioGRID) [PMID 33961781]; TUBB (BioGRID) [PMID 33961781]; TUBB3 (BioGRID) [PMID 33961781]; TUBB8 (BioGRID) [PMID 33961781]; TUBGCP2 (BioGRID) [PMID 33961781]; XPO1 (BioGRID) [PMID 33961781]; ZDHHC17 (BioGRID) [PMID 33961781].